Transcription factor: ZNF680 (zinc finger protein 680)
Species: Homo sapiens
Database: ChEA3 tissue library, muscle
Content: genes co-expressed with the factor in samples of this tissue

Co-expressed genes (300):
PCMTD1, PTPN4, ANO5, KLHL24, ATP8A1, PRKAA2, PPP1R3A, USP15, MRPS30, CDKAL1, ZBTB44, ANKAR, UBE3A, SPPL2A, ZNF17, B3GALNT2, HECTD1, SAR1B, CLASP2, MIA2, KLHL31, TDRD3, USP24, N4BP2L2, ZNF253,
HERC1, PPM1A, APPL1, FAM185A, PCM1, ZYG11B, F8, BKGD, SP4, UBR2, KIAA0408, CEP350, PYGO1, VPS13A, SLCO5A1, ZNF808, RMND5A, C14orf39, KPNA4, UBR3, GCFC2, SNX13, USF3, CMYA5, TNKS2,
MAP2K6, PPP2R3A, USP13, ROCK2, CUL5, PLCL2, IKZF2, KIF1B, RPS6KA3, SIM1, EXOC6, NEB, KLHL8, MBNL1, USP47, FILIP1L, PDE4DIP, FBXW7, SIX4, PIAS2, AC096949.1, TTC21B, AKAP9, GIN1, TCP11L2,
SOS2, ZNF91, ZC3H6, KANSL1L, RP11-213G2.3, DMD, ABCA5, ADRB2, DPP8, USP25, NEK10, ESR1, GPBP1L1, FGGY, MYPN, DDI2, NR1D2, TTN, OMA1, PCBD2, KBTBD2, PATJ, CH17-472G23.4, MED13, DPY19L1P1,
VWA8, CEP85L, FBXO40, RALGAPA1, ETFBKMT, ZNF181, FSD1L, EGF, METTL25, LMOD2, TXLNB, ZNF595, HFM1, CLASP1, ZNF252P, KCNJ2, BRD10, SOX6, FYTTD1, PRKG1, PEX13, ZFX, ACOX1, RNF144B, CNOT4,
ZXDA, RBL1, ELF2, RASGRP3, ZNF573, ZNF33A, SYNJ2BP, PDE7A, DPH6, HIPK3, IDE, ZFP3, ZNF41, ZNF721, PPARA, MTPAP, AC013461.1, CCDC7, ZNF780B, TMEM38B, TPM3, ASB11, DENND1B, NR3C2, FAABTP,
TOGARAM1, ZNF44, VEZT, CLIP1, ZNF790, ICE2, ZNF543, JAK2, AOPEP, ZCCHC4, LNPEP, OXNAD1, FHIP1A, USO1, VPS13D, AGTPBP1, ZNF283, AGBL1, GOLGA4, SSH2, NRAP, THAP9, ARK2N, ATG14, ZBTB20,
NDUFS1, DYRK1A, TUT4, CACNA2D1, VPS8, ENAM, KIAA0232, PHTF2, WDR7, CACUL1, KALRN, SCAF8, SLC7A2, AKAP6, REV1, RALGAPA2, SLC16A10, MORC3, SFMBT1, CA3, ARL17B, TMEM170B, ITGB6, GTF2IRD2B, ABCC9,
FNIP1, NPHP1, ZNF25, ZNF658, PALMD, PPM1L, CFL2, ZNF100, EYA4, RP11-18B3.2, IBTK, UBXN2A, PDE4D, ELK4, FBXO3, ZC3H12C, ZBTB43, FBXL4, ABCB4, UBN2, MPP7, RNF115, KLHL41, TBX15, PSME4,
RIF1, LYRM7, KRIT1, LTN1, NEU3, DENND2C, USP54, SLC49A4, PKD2L2, TMEM14EP, PDLIM3, UNC13B, PKIA, THAP6, NUDT13, ANAPC1, MYOM2, AMY2B, FGD4, LIMCH1, TOMM70, XIRP2, EPC1, TRDN, APC,
PZP, GREB1L, VPS13C, ARMC8, COX15, UTP11, ECPAS, ATP8A2P2, KTN1, ATG2B, NAA30, AGBL3, OTUD7B, ZFYVE9, DIAPH2, CLK4, HELQ, ADAM20, RORA, LRRC2, CPED1, ZNF138, ZNF782, SALL4P7, GTF2IRD2,
ZNF772, PTPRQ, BLTP1, DTWD2, HYAL4, MYOT, USP38, PPP3CC, ASB14, HIVEP2, DBT, PDP1, SLC8A3, NHLRC2, PTPRB, PDIK1L, ZNF106, ASH1L, FASTKD2, STRN3, SMAD4, MDN1, CIPC, ZNF774, PEX1
